Organism: Gallus gallus
Source: Gene Ontology annotations
Aspect: cellular component
Evidence codes: IEA electronic annotation

Genes annotated directly: part of, IEA (25):
- LOC121108097 (probable ATP-dependent RNA helicase DDX23)
- PRPF6 (pre-mRNA processing factor 6)
- SF3B4 (splicing factor 3b subunit 4)
- SNRNP40 (small nuclear ribonucleoprotein U5 subunit 40)
- PDCD7 (programmed cell death 7)
- PRPF4B (pre-mRNA processing factor 4B)
- SF3B5 (splicing factor 3b subunit 5)
- SNRPF (small nuclear ribonucleoprotein polypeptide F)
- USP39 (ubiquitin specific peptidase 39)
- SNRPN (small nuclear ribonucleoprotein polypeptide N)
- SNRPD2 (small nuclear ribonucleoprotein D2 polypeptide)
- SF3B6 (splicing factor 3b subunit 6)
- CCDC84 (coiled-coil domain containing 84)
- PRPF3 (pre-mRNA processing factor 3)
- SNRNP35 (small nuclear ribonucleoprotein U11/U12 subunit 35)
- ZMAT5 (zinc finger matrin-type 5)
- SNRNP200 (small nuclear ribonucleoprotein U5 subunit 200)
- PHF5A (PHD finger protein 5A)
- SF3B3 (splicing factor 3b subunit 3)
- SF3B1 (splicing factor 3b subunit 1)
- SCNM1 (sodium channel modifier 1)
- SNRPGP15 (small nuclear ribonucleoprotein polypeptide G pseudogene 15)
- PRPF4 (pre-mRNA processing factor 4)
- SNRNP48 (small nuclear ribonucleoprotein U11/U12 subunit 48)
- EFTUD2 (elongation factor Tu GTP binding domain containing 2)

GO term: U12-type precatalytic spliceosome
A spliceosomal complex that is formed by the recruitment of the preassembled U4atac/U6atac.U5 tri-snRNP to the U12-type prespliceosome. Although all 5 snRNPs are present, the precatalytic spliceosome is catalytically inactive. The precatalytic spliceosome includes many proteins in addition to those found in the U11, U12 and U4atac/U6atac.U5 snRNPs.
Identifier: GO:0071016
Synonyms: minor precatalytic spliceosome
Parent terms: is a U12-type spliceosomal complex; is a precatalytic spliceosome
